BL7526 (SOS2)
Homo sapiens, Harmonizome dataset NURSA Protein Complexes

Set type: protein complex
Association: protein-protein complex associations by identification of protein in complex recovered using IP-MS
Measurement: protein complex by immuno-precipitation followed by mass spectrometry

Genes (42):
- TOP2A (DNA topoisomerase II alpha)
- NME7 (NME/NM23 family member 7)
- FBXO45 (F-box protein 45)
- LMNA (lamin A/C)
- HSPA5 (heat shock protein family A (Hsp70) member 5)
- NUMA1 (nuclear mitotic apparatus protein 1)
- TUBA1B (tubulin alpha 1b)
- TUBGCP5 (tubulin gamma complex component 5)
- NEDD1 (NEDD1 gamma-tubulin ring complex targeting factor)
- ACTG1 (actin gamma 1)
- WTAP (WT1 associated protein)
- TRIM25 (tripartite motif containing 25)
- NPY5R (neuropeptide Y receptor Y5)
- PSME3 (proteasome activator subunit 3)
- TUBB4B (tubulin beta 4B class IVb)
- TUBGCP2 (tubulin gamma complex component 2)
- MAD1L1 (mitotic arrest deficient 1 like 1)
- MZT2B (mitotic spindle organizing protein 2B)
- DDB1 (damage specific DNA binding protein 1)
- C4B (complement C4B (Chido/Rodgers blood group))
- TUBG1 (tubulin gamma 1)
- ACTB (actin beta)
- HSPA8 (heat shock protein family A (Hsp70) member 8)
- HSPA1B (heat shock protein family A (Hsp70) member 1B)
- TUBGCP4 (tubulin gamma complex component 4)
- CUL4A (cullin 4A)
- ACTC1 (actin alpha cardiac muscle 1)
- POLDIP3 (DNA polymerase delta interacting protein 3)
- TUBG2 (tubulin gamma 2)
- SOS2 (SOS Ras/Rho guanine nucleotide exchange factor 2)
- DCD (dermcidin)
- DDX17 (DEAD-box helicase 17)
- DCAF1 (DDB1 and CUL4 associated factor 1)
- TUBA3E (tubulin alpha 3e)
- HSPA6 (heat shock protein family A (Hsp70) member 6)
- TUBGCP3 (tubulin gamma complex component 3)
- TUBGCP6 (tubulin gamma complex component 6)
- TRIP13 (thyroid hormone receptor interactor 13)
- TUBB6 (tubulin beta 6 class V)
- TUBB2A (tubulin beta 2A class IIa)
- TUBB (tubulin beta class I)
- PLEC (plectin)
